Organism: Caenorhabditis elegans
Source: Gene Ontology annotations
Aspect: molecular function
Evidence codes: IEA electronic annotation

Genes annotated directly (1):
- M03A1.8: enables, IEA

GO term: transmembrane ascorbate ferrireductase activity
Oxidation of Fe(3+) to Fe(2+) on the outer side of a membrane coupled to the reduction of L-ascorbate to monodehydro-L-ascorbate radical on the inner side of a membrane. Electrons get transferred across the membrane during the reaction.
Identifier: GO:0140571
Synonyms: ascorbate-cytochrome b5 reductase activity; L-ascorbate-cytochrome-b5 reductase activity; L-ascorbate:ferricytochrome-b5 oxidoreductase activity
Parent terms: is a oxidoreduction-driven active transmembrane transporter activity; is a oxidoreductase activity, acting on metal ions
